GO term: protein import into mitochondrial matrix
Species: Bos taurus
Database: Gene Ontology annotations
Description: The import of proteins with mitochondrial targeting sequence from the cytosol across the mitochondrial outer and inner membranes into the matrix via TOM-TIM23-PAM.
Identifier: GO:0030150
Synonyms: mitochondrial matrix protein import; protein transport into mitochondrial matrix; TOM-TIM23-PAM presequence matrix import pathway
Parent terms: is a protein transmembrane import into intracellular organelle; is a protein localization to mitochondrion; is a import into the mitochondrion; is a mitochondrial protein import pathway
Aspect: biological process
Evidence codes: IBA biological aspect of ancestor; IEA electronic annotation; ISS sequence or structural similarity

Genes annotated directly (6):
- TOMM22 (translocase of outer mitochondrial membrane 22): involved in, ISS; IBA; IEA
- TOMM40 (translocase of outer mitochondrial membrane 40): involved in, IEA; ISS; IBA
- TIMM21 (translocase of inner mitochondrial membrane 21): involved in, IEA; IBA; ISS
- TOMM20 (translocase of outer mitochondrial membrane 20): involved in, IEA; ISS; IBA
- TIMM50 (translocase of inner mitochondrial membrane 50): involved in, IBA; IEA; ISS
- TIMM17B (translocase of inner mitochondrial membrane 17B): involved in, IBA; IEA

Genes annotated directly: involved in, IEA; IBA (6):
- A0A3Q1N2B6
- TIMM23 (translocase of inner mitochondrial membrane 23)
- TOMM20L (translocase of outer mitochondrial membrane 20 like)
- PAM16 (presequence translocase associated motor 16)
- TIMM44 (translocase of inner mitochondrial membrane 44)
- TOMM40L (translocase of outer mitochondrial membrane 40 like)

Genes annotated directly: involved in, IEA (5):
- TIMM17A (translocase of inner mitochondrial membrane 17A)
- A0ABI0NSY0
- TOMM7 (translocase of outer mitochondrial membrane 7)
- HSPA4 (heat shock protein family A (Hsp70) member 4)
- G1K1D0

Genes annotated directly: involved in, IBA (5):
GRPEL1, LOC615521, GRPEL2, DNAJC19, ROMO1
